Organism: Drosophila melanogaster
Source: Gene Ontology annotations
Aspect: molecular function
Evidence codes: IDA direct assay; IEA electronic annotation; ISS sequence or structural similarity; NAS non-traceable author statement; TAS traceable author statement

Genes annotated directly (7):
- cos (costa): enables, IEA; ISS PMID:9244298
- Khc (Kinesin heavy chain): enables, NAS PMID:8095324
- Klp10A (Kinesin-like protein at 10A): enables, IDA PMID:14681690; IEA
- Klp59C (Kinesin-like protein at 59C): enables, IDA PMID:14681690; IEA
- Klp61F (Kinesin-like protein at 61F): enables, IDA PMID:7787059
- Klp67A (Kinesin-like protein at 67A): enables, IDA PMID:9060472; IEA; ISS PMID:9060472
- Klp68D (Kinesin-like protein at 68D): enables, IDA PMID:7525600; IEA; ISS PMID:7525600

Genes annotated directly: enables, IEA (28):
- Khc-73 (Kinesin heavy chain 73)
- Klp59D (Kinesin-like protein at 59D)
- Kif3C (Kinesin family member 3C)
- didum (dilute class unconventional myosin)
- cana (CENP-ana)
- jar (jaguar)
- Kif19A (Kinesin family member 19A)
- ninaC (neither inactivation nor afterpotential C)
- ncd (non-claret disjunctional)
- unc-104 (uncoordinated-104)
- Klp54D (Kinesin-like protein at 54D)
- nod (no distributive disjunction)
- Klp64D (Kinesin-like protein at 64D)
- Myo61F (Myosin 61F)
- neb (nebbish)
- ck (crinkled)
- Klp31E (Kinesin-like protein at 31E)
- Myo28B1 (Myosin 28B1)
- zip (zipper)
- Myo95E (Myosin 95E)
- Myo31DF (Myosin 31DF)
- Myo81F (Myosin 81F)
- Myo10A (Myosin 10A)
- Mhc (Myosin heavy chain)
- Klp3A (Kinesin-like protein at 3A)
- sub (subito)
- cmet (CENP-meta)
- pav (pavarotti)

Shown not to apply (2):
- dachs (dachs): enables, TAS PMID:24393048
- Mhcl (Myosin heavy chain-like): enables, IDA PMID:21498886

Further genes annotated to more specific terms (14):
- btv (beethoven)
- CG3339 (uncharacterized protein)
- Dhc1 (Dynein heavy chain 1)
- Dhc16F (Dynein heavy chain at 16F)
- Dhc36C (Dynein heavy chain at 36C)
- Dhc62B (Dynein heavy chain at 62B)
- Dhc64C (Dynein heavy chain 64C)
- Dhc93AB (Dynein heavy chain at 93AB)
- Dhc98D (Dynein heavy chain at 89D)
- Dnah3 (dynein, axonemal, heavy chain 3)
- kl-2 (male fertility factor kl2)
- kl-3 (male fertility factor kl3)
- kl-5 (male fertility factor kl5)
- Klp98A (Kinesin-like protein at 98A)

GO term: cytoskeletal motor activity
Generation of force resulting in movement, for example along a microfilament or microtubule, or in torque resulting in membrane scission or rotation of a flagellum. The energy required is obtained either from the hydrolysis of a nucleoside triphosphate or by an electrochemical proton gradient (proton-motive force).
Identifier: GO:0003774
Parent terms: is a molecular_function
Child terms with annotated genes: microfilament motor activity (12); microtubule motor activity (37)
